# deoxynucleoside triphosphate hydrolase activity

Organism: Dictyostelium discoideum
Source: Gene Ontology annotations
Aspect: molecular function
Evidence codes: IEA electronic annotation; ISS sequence or structural similarity

Catalysis of the reaction: dNTP + H2O = 2'-deoxynucleoside + H+ + triphosphate.

Genes annotated directly (1):
- DDB_G0272484 (HD phosphohydrolase domain-containing protein): enables, ISS; IEA

Identifier: GO:0106375
Parent terms: is a triphosphoric monoester hydrolase activity
